Organism: Homo sapiens
Source: Enrichr library DSigDB
Set type: genes related to a drug: targets, kinase assay hits, perturbation signatures and literature links
Resource: http://tanlab.ucdenver.edu/DSigDB/DSigDBv1.0/

Genes (11):
- ESR1 (estrogen receptor 1)
- USP1 (ubiquitin specific peptidase 1)
- KAT2A (lysine acetyltransferase 2A)
- MAPT (microtubule associated protein tau)
- GMNN (geminin DNA replication inhibitor)
- KDM4A (lysine demethylase 4A)
- VDR (vitamin D receptor)
- STAT3 (signal transducer and activator of transcription 3)
- PLA2G7 (phospholipase A2 group VII)
- CYP19A1 (cytochrome P450 family 19 subfamily A member 1)
- PLK1 (polo like kinase 1)

Gene set: Acitretin TTD 00001573
